# 3-hydroxybutyrate dehydrogenase activity (GO:0003858)

Organism: Homo sapiens
Source: miEAA, GO Annotations indirect mature

microRNAs (21):
hsa-miR-18a-5p, hsa-miR-18b-5p, hsa-miR-21-5p, hsa-miR-298, hsa-miR-3177-5p, hsa-miR-346, hsa-miR-3650, hsa-miR-3660, hsa-miR-375-3p, hsa-miR-4455, hsa-miR-4526, hsa-miR-4666a-5p, hsa-miR-4735-3p, hsa-miR-4773, hsa-miR-493-5p, hsa-miR-574-5p, hsa-miR-589-3p, hsa-miR-6747-5p, hsa-miR-6782-5p, hsa-miR-6867-5p, hsa-miR-766-3p
